Structure: perineal body lumen
Species: Mus musculus
Database: Alliance of Genome Resources curated wild-type expression
Identifier: EMAPA:18387
Parent terms: part of perineal body
Aspect: anatomical structure

Genes expressed here (1):
- Atp1b1 (ATPase, Na+/K+ transporting, beta 1 polypeptide): (TS23, RNA in situ) PMID:21267068
